Organism: Gallus gallus
Source: Gene Ontology annotations
Aspect: biological process
Evidence codes: IBA biological aspect of ancestor; IEA electronic annotation

Genes annotated directly (3):
- RUBCN (rubicon autophagy regulator): involved in, IBA; IEA
- UBQLN4 (ubiquilin 4): involved in, IEA
- CLEC16A (C-type lectin domain family 16 member A): involved in, IEA

GO term: negative regulation of autophagosome maturation
Any process that stops, prevents or reduces the frequency, rate or extent of autophagosome maturation.
Identifier: GO:1901097
Synonyms: down regulation of autophagic vacuole fusion; down regulation of autophagic vacuole maturation; down regulation of autophagosome maturation; down-regulation of autophagic vacuole fusion; down-regulation of autophagic vacuole maturation; down-regulation of autophagosome maturation
Parent terms: is a negative regulation of macroautophagy; is a negative regulation of protein-containing complex disassembly; is a regulation of autophagosome maturation
Regulates: negatively regulates autophagosome maturation
